# axonemal A tubule inner sheath

Organism: Sus scrofa
Source: Gene Ontology annotations
Aspect: cellular component
Evidence codes: IBA biological aspect of ancestor; IEA electronic annotation

A structural network of microtubule inner proteins (MIPs) located inside the lumen of the A tubule of the axonemal microtubule doublet that helps stabilize the A tubule.

Genes annotated directly (3):
- TEKTIP1 (tektin bundle interacting protein 1): is active in, IBA; IEA
- SPMIP11 (sperm microtubule inner protein 11): is active in, IBA
- SPMIP8 (sperm microtubule inner protein 8): is active in, IBA; IEA

Genes annotated directly: is active in, IEA (18):
CFAP141 CFAP161 CFAP95 CIMIP2A CIMIP2C EFHB EFHC2 MNS1 NME7 PIERCE2 RIBC1 RIBC2 SPMIP6 SPMIP9 TEKT2 TEKT3 TEKT4 TEKT5

Identifier: GO:0160111
Parent terms: is a cellular anatomical structure; part of A axonemal microtubule; part of axonemal microtubule doublet inner sheath
